# M16.20

Organism: Homo sapiens
Source: BloodGen3 blood transcription modules
Method: co-expression across 16 blood transcriptome conditions

Genes (81):
- ANKRD40CL (ANKRD40 C-terminal like)
- ARL6IP4 (ARF like GTPase 6 interacting protein 4)
- ART4 (ADP-ribosyltransferase 4 (inactive) (Dombrock blood group))
- ASH1L (ASH1 like histone lysine methyltransferase)
- ATF7 (activating transcription factor 7)
- ATP5MC2 (ATP synthase membrane subunit c locus 2)
- CETN1 (centrin 1)
- CHRNA2 (cholinergic receptor nicotinic alpha 2 subunit)
- CRB3 (crumbs cell polarity complex component 3)
- CST9 (cystatin 9)
- FER1L5 (fer-1 like family member 5)
- FLJ32955
- FRMPD3 (FERM and PDZ domain containing 3)
- GBA1LP (glucosylceramidase beta 1 like, pseudogene)
- GLIPR1L2 (GLIPR1 like 2)
- GPC5 (glypican 5)
- HCN3 (hyperpolarization activated cyclic nucleotide gated potassium channel 3)
- HDLBP (high density lipoprotein binding protein)
- IGSF9B (immunoglobulin superfamily member 9B)
- IL17RC (interleukin 17 receptor C)
- INPP5A (inositol polyphosphate-5-phosphatase A)
- LOC145820
- LOC283871
- LOC284194
- LOC340113
- LOC642316
- LOC642740
- LOC643834
- LOC645079
- LOC646604
- LOC647778
- LOC648526
- LOC650620
- LOC651137
- LOC651763
- LOC652045
- LOC652231
- LOC652673
- LOC653696
- LRP2BP (LRP2 binding protein)
- HS.125470
- HS.441213
- HS.505855
- HS.541100
- HS.548213
- HS.560732
- HS.566764
- HS.573497
- HS.578850
- HS.581662
- HS.98466
- MAPK15 (mitogen-activated protein kinase 15)
- MUCL3 (mucin like 3)
- MUSTN1 (musculoskeletal, embryonic nuclear protein 1)
- NCDN (neurochondrin)
- NFKBIZ (NFKB inhibitor zeta)
- NLGN2 (neuroligin 2)
- OR1L8 (olfactory receptor family 1 subfamily L member 8)
- OR2T12 (olfactory receptor family 2 subfamily T member 12)
- OR52D1 (olfactory receptor family 52 subfamily D member 1)
- OSBPL3 (oxysterol binding protein like 3)
- OXCT2 (3-oxoacid CoA-transferase 2)
- PADI1 (peptidyl arginine deiminase 1)
- PDZD11 (PDZ domain containing 11)
- PGLYRP4 (peptidoglycan recognition protein 4)
- PLA2G10 (phospholipase A2 group X)
- PLCB1 (phospholipase C beta 1)
- PPP2R3A (protein phosphatase 2 regulatory subunit B''alpha)
- PRICKLE2 (prickle planar cell polarity protein 2)
- RNASE10 (ribonuclease A family member 10 (inactive))
- RTN3 (reticulon 3)
- SCP2 (sterol carrier protein 2)
- SERPINB7 (serpin family B member 7)
- SLC16A2 (solute carrier family 16 member 2)
- SOX30 (SRY-box transcription factor 30)
- SP6 (Sp6 transcription factor)
- TFAP4 (transcription factor AP-4)
- WASHC2A (WASH complex subunit 2A)
- ZNF470 (zinc finger protein 470)
- ZNRF3 (zinc and ring finger 3)
- ZWINT (ZW10 interacting kinetochore protein)

Module aggregate: A23
